# lateral ventricle choroid plexus

Organism: Mus musculus
Source: Alliance of Genome Resources curated wild-type expression
Aspect: anatomical structure

Genes expressed here (320):
- A2m: (TS23, RNA in situ) PMID:21267068
- Abca4: (TS26, RT-PCR) PMID:25810521
- Abhd2: (TS23, RNA in situ) PMID:21267068
- Abhd3: (TS23, RNA in situ) PMID:21267068; (TS22, RNA in situ) PMID:25391964
- Acad8: (TS23, RNA in situ) PMID:21267068
- Ahcyl2: (TS23, RNA in situ) PMID:21267068
- Alk: (TS21, immunohistochemistry) PMID:16458083; (TS22, immunohistochemistry) PMID:16458083
- Apoe: (TS23, RNA in situ) PMID:21267068
- Aqp1: (TS24, immunohistochemistry) PMID:25810521; (TS23, RNA in situ) PMID:21267068
- Arglu1 (arginine and glutamate rich 1): (TS23, RNA in situ) PMID:21267068
- Arhgap24: (TS23, RNA in situ) PMID:21267068
- Arsg: (TS23, RNA in situ) PMID:21267068
- Atp1b1: (TS23, RNA in situ) PMID:21267068
- Bbs9: (TS23, RNA in situ) PMID:21267068
- Bmp15: (TS26, RT-PCR) PMID:25810521
- Bmp2: (TS21, RNA in situ) PMID:9187146; (TS26, RT-PCR) PMID:25810521
- Bmp4: (TS21, RNA in situ) PMID:9187146
- Bmp5: (TS21, RNA in situ) PMID:9187146
- Bmp6: (TS21, RNA in situ) PMID:9187146
- Bmp7: (TS22, RNA in situ) PMID:25391964; (TS21, RNA in situ) PMID:9187146
- Bphl: (TS23, RNA in situ) PMID:21267068
- Bsg: (TS21, RNA in situ) PMID:9639355
- C1qtnf5: (TS22, RNA in situ) PMID:17122142; (TS23, RNA in situ) PMID:21267068
- Ca12: (TS23, RNA in situ) PMID:21267068
- Ca2: (TS23, RNA in situ) PMID:21267068
- Calml4 (calmodulin-like 4): (TS23, RNA in situ) PMID:21267068
- Capsl: (TS23, RNA in situ) PMID:21267068
- Ccdc141: (TS26, RNA in situ) PMID:39731733; (TS26, immunohistochemistry) PMID:39731733
- Ccdc187: (TS23, RNA in situ) PMID:21267068
- Ccdc30: (TS23, RNA in situ) PMID:21267068
- Ccdc39: (TS22, RNA in situ) PMID:29317443; (TS26, immunohistochemistry) PMID:29317443
- Ccdc60: (TS23, RNA in situ) PMID:21267068
- Ccn4: (TS26, RT-PCR) PMID:25810521
- Cd81: (TS23, RNA in situ) PMID:21267068
- Cd82: (TS23, RNA in situ) PMID:21267068
- Cdc40: (TS23, RNA in situ) PMID:21267068
- Cdh26 (cadherin-like 26): (TS26, RT-PCR) PMID:25810521
- Cds1: (TS23, RNA in situ) PMID:21267068
- Cetn2 (centrin 2): (TS23, RNA in situ) PMID:21267068
- Cfap126: (TS23, RNA in situ) PMID:21267068
- Cfap43: (TS23, RNA in situ) PMID:21267068
- Cfap44: (TS23, RNA in situ) PMID:21267068
- Cfap45: (TS23, RNA in situ) PMID:21267068
- Cfap52: (TS23, RNA in situ) PMID:21267068
- Cfap65: (TS23, RNA in situ) PMID:21267068
- Cfap69: (TS23, RNA in situ) PMID:21267068
- Cfap70 (cilia and flagella associated protein 70): (TS23, RNA in situ) PMID:21267068
- Cflar: (TS23, RNA in situ) PMID:21267068
- Chchd10: (TS23, RNA in situ) PMID:21267068
- Cimap3: (TS23, RNA in situ) PMID:21267068
- Cldn1 (claudin 1): (TS23, RNA in situ) PMID:21267068
- Clec14a: (TS23, RNA in situ) PMID:21267068
- Clmn: (TS23, RNA in situ) PMID:21267068
- Clxn: (TS23, RNA in situ) PMID:21267068
- Cntn1: (TS23, RNA in situ) PMID:21267068
- Cntn4: (TS26, RT-PCR) PMID:25810521
- Coil: (TS28, immunohistochemistry) PMID:28337219
- Col15a1 (collagen, type XV, alpha 1): (TS23, RNA in situ) PMID:21267068
- Col4a1: (TS23, RNA in situ) PMID:21267068
- Col6a1: (TS22, immunohistochemistry) PMID:8806434
- Col6a2: (TS22, immunohistochemistry) PMID:8806434
- Col6a3: (TS22, immunohistochemistry) PMID:8806434
- Col9a3: (TS23, RNA in situ) PMID:21267068
- Coq8b (coenzyme Q8B): (TS23, RNA in situ) PMID:21267068
- Cpne2: (TS23, RNA in situ) PMID:21267068
- Cpt1a: (TS23, RNA in situ) PMID:21267068
- Crocc: (TS23, RNA in situ) PMID:21267068
- Cst3: (TS26, RT-PCR) PMID:25810521
- Ctso: (TS23, RNA in situ) PMID:21267068
- Cux1: (TS23, immunohistochemistry) PMID:1363085
- Cxcr2: (TS21, immunohistochemistry) PMID:11444905
- D430018E03Rik: (TS23, RNA in situ) PMID:21267068
- Dcdc2a (doublecortin domain containing 2a): (TS23, RNA in situ) PMID:21267068
- Deup1: (TS23, RNA in situ) PMID:21267068
- Dll1: (TS23, RNA in situ) PMID:10473134
- Dlx2: (TS20, RNA in situ) PMID:23307637
- Dmrt3: (TS20, RNA in situ) PMID:41630050
- Dmrta2: (TS26, RNA in situ) PMID:41630050; (TS20, RNA in situ) PMID:41630050
- Dnah1: (TS23, RNA in situ) PMID:21267068
- Dnai3: (TS23, RNA in situ) PMID:21267068
- Dnajb13: (TS23, RNA in situ) PMID:21267068
- Drc1: (TS23, RNA in situ) PMID:21267068
- Drc2: (TS23, RNA in situ) PMID:21267068
- Drc7: (TS23, RNA in situ) PMID:21267068
- Dusp14: (TS23, RNA in situ) PMID:21267068
- Dynlrb2: (TS23, RNA in situ) PMID:21267068
- Dynlt3: (TS23, RNA in situ) PMID:21267068
- E2f5: (TS21, immunohistochemistry) PMID:16172982
- Ecrg4: (TS23, RNA in situ) PMID:21267068
- Ednrb: (TS23, RNA in situ) PMID:21267068
- Efcab12: (TS23, RNA in situ) PMID:21267068
- Efhc1: (TS28, immunohistochemistry) PMID:20015616; (TS24, immunohistochemistry) PMID:20015616
- Elovl7: (TS23, RNA in situ) PMID:21267068
- Emb (embigin): (TS23, RNA in situ) PMID:21267068
- Emx2: (TS26, RT-PCR) PMID:25810521; (TS24, immunohistochemistry) PMID:25810521
- En2 (engrailed 2): (TS26, RT-PCR) PMID:25810521
- Enpp2: (TS22, RNA in situ) PMID:10473125; (TS23, RNA in situ) PMID:21267068; 2 more
- Ephx1: (TS23, RNA in situ) PMID:21267068
- Ezr: (TS21, RNA in situ) PMID:15465499; (TS23, RNA in situ) PMID:15465499; 4 more
- Fam124b: (TS28, immunohistochemistry) PMID:23285124
- Fam243: (TS23, RNA in situ) PMID:21267068
- Fam81b: (TS23, RNA in situ) PMID:21267068
- Fbln5: (TS26, RT-PCR) PMID:25810521
- Fezf1: (TS26, RT-PCR) PMID:25810521
- Fezf2: (TS26, RT-PCR) PMID:25810521
- Fgfbp1: (TS23, RNA in situ) PMID:21267068
- Fgfr2: (TS23, RNA in situ) PMID:22987770; (TS21, RNA in situ) PMID:22987770; 1 more
- Fhad1: (TS23, RNA in situ) PMID:21267068
- Folr1: (TS23, RNA in situ) PMID:21267068
- Foxj1 (forkhead box J1): (TS23, RNA in situ) PMID:21267068
- Fras1: (TS22, immunohistochemistry) PMID:32333816
- Frem2: (TS23, RNA in situ) PMID:21267068
- Frmpd4: (TS23, RNA in situ) PMID:21267068
- Fxyd1: (TS23, RNA in situ) PMID:21267068
- Fzd4: (TS28, RNA in situ) PMID:8626800
- Gas6: (TS23, RNA in situ) PMID:21267068
- Gata6: (TS26, RT-PCR) PMID:25810521
- Gdf7 (growth differentiation factor 7): (TS26, RT-PCR) PMID:25810521
- Gmnc (geminin coiled-coil domain containing): (TS20, RNA in situ) PMID:26882546; (TS22, RNA in situ) PMID:26882546
- Gpc3: (TS23, RNA in situ) PMID:21267068
- Gpx7: (TS23, RNA in situ) PMID:21267068
- Gsta4 (glutathione S-transferase, alpha 4): (TS23, RNA in situ) PMID:21267068
- Gtf2ird1: (TS23, RNA in situ) PMID:21267068
- Hacl1: (TS23, RNA in situ) PMID:21267068
- Hdc: (TS23, RNA in situ) PMID:21267068
- Hipk1: (TS22, RNA in situ) PMID:22095214; (TS26, RNA in situ) PMID:22095214
- Hkdc1: (TS23, RNA in situ) PMID:21267068
- Hoxa2: (TS24, immunohistochemistry) PMID:25810521; (TS26, RT-PCR) PMID:25810521
- Hsp90aa1: (TS23, RNA in situ) PMID:21267068
- Hspb8: (TS21, RNA in situ) PMID:22213583; (TS22, RNA in situ) PMID:22213583
- Hus1: (TS23, RNA in situ) PMID:21267068
- Id1: (TS22, RNA in situ) PMID:1426618
- Iffo2 (intermediate filament family orphan 2): (TS23, RNA in situ) PMID:21267068
- Ift122: (TS23, RNA in situ) PMID:21267068
- Igf2: (TS26, RT-PCR) PMID:25810521
- Igf2r: (TS23, RNA in situ) PMID:21267068
- Igfbp2: (TS26, RT-PCR) PMID:25810521
- Igfbp3 (insulin-like growth factor binding protein 3): (TS21, RNA in situ) PMID:14651920; (TS25, RNA in situ) PMID:14651920
- Igsf5: (TS26, RT-PCR) PMID:25810521
- Il1rap: (TS23, RNA in situ) PMID:21267068
- Iqcg: (TS23, RNA in situ) PMID:21267068
- Iqgap1: (TS23, RNA in situ) PMID:21267068
- Isca1: (TS23, RNA in situ) PMID:21267068
- Itga8: (TS23, RNA in situ) PMID:21267068
- Itgb1: (TS27, immunohistochemistry) PMID:11978833
- Kcne2: (TS23, RNA in situ) PMID:21267068
- Kdf1: (TS23, RNA in situ) PMID:21267068
- Kdr: (TS22, RNA in situ) PMID:9510027
- Kif27 (kinesin family member 27): (TS23, RNA in situ) PMID:21267068
- Kif6 (kinesin family member 6): (TS23, RNA in situ) PMID:21267068
- Kif9 (kinesin family member 9): (TS23, RNA in situ) PMID:21267068
- Krt18: (TS23, RNA in situ) PMID:21267068
- Krt8: (TS23, RNA in situ) PMID:21267068
- Lama5: (TS26, immunohistochemistry) PMID:11978833; (TS23, RNA in situ) PMID:21267068
- Laptm4b: (TS23, RNA in situ) PMID:21267068
- Lepr: (TS26, RT-PCR) PMID:25810521
- Lgals3bp: (TS23, RNA in situ) PMID:21267068
- Lmx1a: (TS23, RNA in situ) PMID:21267068
- Lpar2 (lysophosphatidic acid receptor 2): (TS21, RNA in situ) PMID:12401212
- Lratd2: (TS23, RNA in situ) PMID:21267068; (TS25, RNA in situ) PMID:14651920; 1 more
- Lrrc34: (TS23, RNA in situ) PMID:21267068
- Lrrc46: (TS23, RNA in situ) PMID:21267068
- Lrrc51: (TS23, RNA in situ) PMID:21267068
- Maf (MAF bZIP transcription factor): (TS23, RNA in situ) PMID:21267068
- Manf: (TS20, RNA in situ) PMID:18718866
- Marveld3: (TS23, RNA in situ) PMID:21267068
- Mc3r: (TS26, RT-PCR) PMID:25810521
- Mcidas (multiciliate differentiation and DNA synthesis associated cell cycle protein): (TS22, RNA in situ) PMID:26882546; (TS20, immunohistochemistry) PMID:21543332; 2 more
- Meis1: (TS24, immunohistochemistry) PMID:25810521; (TS26, RT-PCR) PMID:25810521
- Melk (maternal embryonic leucine zipper kinase): (TS23, RNA in situ) PMID:21267068
- Mir204: (TS20, RNA in situ) PMID:30578296; (TS23, RNA in situ) PMID:21267068; 1 more
- Mir34b: (TS23, RNA in situ) PMID:21267068
- Mir34c: (TS23, RNA in situ) PMID:21267068
- Mir448: (TS23, RNA in situ) PMID:21267068
- Mir449a: (TS28, northern) PMID:19056356; (TS23, RNA in situ) PMID:21267068; 2 more
- Mir449b: (TS23, RNA in situ) PMID:21267068
- Mir449c: (TS23, RNA in situ) PMID:21267068
- Mmp9: (TS23, RNA in situ) PMID:7493406
- Mrps18c: (TS23, RNA in situ) PMID:21267068
- Mrps6: (TS23, RNA in situ) PMID:21267068
- Mstn: (TS26, RT-PCR) PMID:25810521
- Msx1: (TS21, RNA in situ) PMID:1358591; (TS20, knock-in reporter) PMID:12874124
- Msx2: (TS21, RNA in situ) PMID:1358591; (TS20, knock-in reporter) PMID:12874124
- Mxra8: (TS23, RNA in situ) PMID:21267068
- Mycbpap: (TS23, RNA in situ) PMID:21267068
- Myo5b (myosin VB): (TS23, RNA in situ) PMID:21267068
- Nhs: (TS27, immunohistochemistry) PMID:19447104
- Notch2: (TS24, RNA in situ) PMID:11545715
- Npnt: (TS23, RNA in situ) PMID:21267068; (TS24, RNA in situ) PMID:11546798
- Nt5dc2: (TS23, RNA in situ) PMID:21267068
- Ntn1: (TS23, RNA in situ) PMID:21267068
- Ntrk2: (TS28, RNA in situ) PMID:2171894
- Oca2: (TS23, RNA in situ) PMID:21267068
- Odad1: (TS23, RNA in situ) PMID:21267068
- Odr4: (TS23, RNA in situ) PMID:21267068
- Ogn: (TS23, RNA in situ) PMID:21267068
- Oscp1: (TS23, RNA in situ) PMID:21267068
- Osmr: (TS26, RT-PCR) PMID:25810521
- Otx1: (TS24, immunohistochemistry) PMID:25810521; (TS26, RT-PCR) PMID:25810521
- Otx2: (TS28, RNA in situ) PMID:15759271; (TS23, RNA in situ) PMID:21267068
- Pacrg: (TS23, RNA in situ) PMID:21267068
- Pcna: (TS25, immunohistochemistry) PMID:16172982; (TS20, immunohistochemistry) PMID:16172982
- Pcnx1: (TS23, RNA in situ) PMID:21267068
- Pcolce2: (TS23, RNA in situ) PMID:21267068
- Pcp4l1: (TS22, RNA in situ) PMID:15053978
- Pcsk6: (TS23, RNA in situ) PMID:21267068
- Pdgfc: (TS23, RNA in situ) PMID:21267068
- Pdlim5: (TS23, RNA in situ) PMID:21267068
- Pecam1: (TS20, immunohistochemistry) PMID:7493406
- Penk: (TS24, immunohistochemistry) PMID:25810521; (TS28, RT-PCR) PMID:25810521; 1 more
- Perp: (TS23, RNA in situ) PMID:21267068
- Pih1d2: (TS23, RNA in situ) PMID:21267068
- Pla2g4a (phospholipase A2, group IVA (cytosolic, calcium-dependent)): (TS23, RNA in situ) PMID:21267068
- Plac9: (TS23, RNA in situ) PMID:21267068
- Plcd3: (TS23, RNA in situ) PMID:21267068
- Plekhg3: (TS23, RNA in situ) PMID:21267068
- Plin3: (TS23, RNA in situ) PMID:21267068
- Plxdc2: (TS23, knock-in reporter) PMID:17280871; (TS23, RNA in situ) PMID:21267068
- Plxnb2: (TS23, RNA in situ) PMID:21267068
- Pomgnt1: (TS23, RNA in situ) PMID:21267068
- Ppfibp2: (TS23, RNA in situ) PMID:21267068
- Ppp1r42: (TS23, RNA in situ) PMID:21267068
- Ppp1r9a: (TS23, RNA in situ) PMID:21267068
- Prkci: (TS22, RNA in situ) PMID:16931174
- Prkd3: (TS22, immunohistochemistry) PMID:18439271; (TS24, immunohistochemistry) PMID:18439271
- Ptbp1: (TS27, RNA in situ) PMID:11231079
- Ptges: (TS23, RNA in situ) PMID:21267068
- Pthlh: (TS20, RNA in situ) PMID:8840192
- Ptpra: (TS23, RNA in situ) PMID:8887319; (TS23, immunohistochemistry) PMID:8887319
- Ptprm: (TS22, RNA in situ) PMID:9510027
- Pwwp3b: (TS23, RNA in situ) PMID:21267068
- Rai1: (TS28, knock-in reporter) PMID:17517686
- Rbm47: (TS23, RNA in situ) PMID:21267068
- Rbp1: (TS25, RNA in situ) PMID:14651920; (TS21, RNA in situ) PMID:14651920
- Rdh10: (TS26, RT-PCR) PMID:25810521
- Rdh5 (retinol dehydrogenase 5): (TS23, RNA in situ) PMID:21267068
- Rnaset2a: (TS23, RNA in situ) PMID:21267068
- Rnaset2b: (TS23, RNA in situ) PMID:21267068
- Rr562: (TS21, RNA in situ) PMID:11874916
- Rr563: (TS21, RNA in situ) PMID:11874916
- Rsph1: (TS23, RNA in situ) PMID:21267068
- Rsph4a: (TS23, RNA in situ) PMID:21267068
- Rsph9: (TS23, RNA in situ) PMID:21267068
- Rspo2: (TS23, RNA in situ) PMID:21267068; (TS20, RNA in situ) PMID:37651925
- S1pr1: (TS21, RNA in situ) PMID:12401212
- S1pr2: (TS21, RNA in situ) PMID:12401212
- S1pr3: (TS21, RNA in situ) PMID:12401212
- Saxo2: (TS23, RNA in situ) PMID:21267068
- Serpinb1a: (TS23, RNA in situ) PMID:21267068
- Serpinb1b: (TS23, RNA in situ) PMID:21267068
- Sgk3: (TS23, RNA in situ) PMID:21267068
- Sgms1: (TS23, RNA in situ) PMID:21267068
- Shh: (TS28, RT-PCR) PMID:25810521; (TS26, RT-PCR) PMID:25810521
- Six3: (TS26, RT-PCR) PMID:25810521
- Slc10a3: (TS23, RNA in situ) PMID:21267068
- Slc13a1: (TS23, RNA in situ) PMID:21267068
- Slc13a4: (TS23, RNA in situ) PMID:21267068
- Slc16a10 (solute carrier family 16 (monocarboxylic acid transporters), member 10): (TS23, RNA in situ) PMID:21267068
- Slc16a12 (solute carrier family 16 (monocarboxylic acid transporters), member 12): (TS23, RNA in situ) PMID:21267068
- Slc16a2: (TS23, RNA in situ) PMID:21267068
- Slc16a4: (TS23, RNA in situ) PMID:21267068
- Slc16a6: (TS23, RNA in situ) PMID:21267068
- Slc23a2: (TS23, RNA in situ) PMID:21267068
- Slc38a7: (TS23, RNA in situ) PMID:21267068
- Slc4a10: (TS26, RT-PCR) PMID:25810521
- Slc4a2: (TS23, RNA in situ) PMID:21267068
- Slc4a5: (TS23, RNA in situ) PMID:21267068
- Slc5a3: (TS25, RNA in situ) PMID:14651920; (TS23, RNA in situ) PMID:21267068; 1 more
- Slc5a6: (TS23, RNA in situ) PMID:21267068
- Slco1a5: (TS23, RNA in situ) PMID:21267068
- Slco1c1: (TS23, RNA in situ) PMID:21267068
- Slit3: (TS26, RT-PCR) PMID:25810521
- Snai1: (TS21, RNA in situ) PMID:1295727
- Snap91: (TS23, RNA in situ) PMID:21267068
- Sned1: (TS23, RNA in situ) PMID:21267068
- Sod3: (TS28, RT-PCR) PMID:25810521; (TS26, RT-PCR) PMID:25810521; 1 more
- Sostdc1: (TS23, RNA in situ) PMID:21267068
- Spred2: (TS21, knock-in reporter) PMID:20882678
- Srsf11: (TS21, RNA in situ) PMID:14651920; (TS25, RNA in situ) PMID:14651920
- Stim1: (TS23, RNA in situ) PMID:21267068
- Stxbp2: (TS23, RNA in situ) PMID:21267068
- Sybu: (TS22, immunohistochemistry) PMID:16750881
- Syt9: (TS23, RNA in situ) PMID:21267068
- Tctn2: (TS23, RNA in situ) PMID:21267068
- Tead1: (TS28, immunohistochemistry) PMID:39557142
- Tekt1: (TS22, RNA in situ) PMID:9786996
- Timp2: (TS22, RNA in situ) PMID:9285822; (TS28, RNA in situ) PMID:9285822
- Tinagl1: (TS23, RNA in situ) PMID:21267068
- Tjp1: (TS23, immunohistochemistry) PMID:22056358
- Tmem107: (TS23, RNA in situ) PMID:21267068
- Tmem108: (TS23, RNA in situ) PMID:21267068
- Tmem254: (TS23, RNA in situ) PMID:21267068
- Tmem72: (TS23, RNA in situ) PMID:21267068
- Tmem9: (TS23, RNA in situ) PMID:21267068
- Tmtc1: (TS23, RNA in situ) PMID:21267068
- Tnfaip8: (TS23, RNA in situ) PMID:21267068
- Tor3a: (TS23, RNA in situ) PMID:21267068
- Tpm1: (TS23, RNA in situ) PMID:21267068
- Trf: (TS26, RT-PCR) PMID:25810521
- Trp73: (TS23, immunohistochemistry) PMID:30861578; (TS20, immunohistochemistry) PMID:22421355
- Tsnaxip1: (TS23, RNA in situ) PMID:21267068
- Ttc12: (TS23, RNA in situ) PMID:21267068
- Ttc21a: (TS23, RNA in situ) PMID:21267068
- Ttc29: (TS23, RNA in situ) PMID:21267068
- Ttr: (TS23, RNA in situ) PMID:21267068; (TS20, RNA in situ) PMID:23307637; 6 more
- Ugt1a1: (TS23, RNA in situ) PMID:21267068
- Ugt1a10 (UDP glycosyltransferase 1 family, polypeptide A10): (TS23, RNA in situ) PMID:21267068
- Ugt1a6a: (TS23, RNA in situ) PMID:21267068
- Ugt1a6b: (TS23, RNA in situ) PMID:21267068
- Usp32: (TS23, RNA in situ) PMID:21267068
- Vat1l: (TS23, RNA in situ) PMID:21267068
- Vegfa: (TS28, RNA in situ) PMID:1592003
- Vwa3a: (TS23, RNA in situ) PMID:21267068
- Wdr31: (TS23, RNA in situ) PMID:21267068
- Wfikkn2: (TS23, RNA in situ) PMID:21267068
- Wls: (TS22, immunohistochemistry) PMID:20549736; (TS22, RNA in situ) PMID:20549736
- Wnt5a: (TS26, RT-PCR) PMID:25810521
- Wnt8b: (TS26, RT-PCR) PMID:25810521
- Ybx1: (TS21, RNA in situ) PMID:17082189
- Zfp62 (zinc finger protein 62): (TS21, RNA in situ) PMID:8808410

Further genes annotated to more specific terms (6):
Myo7a, Fgfr4, Fgfr1, Slc29a4, Wwox, Fgfr3

Identifier: EMAPA:17769
Parent terms: is a choroid plexus; part of lateral ventricle; part of choroid invagination
Child terms with annotated genes: anterior horn of lateral ventricle choroid plexus (1); posterior horn of lateral ventricle choroid plexus (1); lateral ventricle choroid plexus epithelium (9); lateral ventricle choroid plexus stroma (4)
